Organism: Mus musculus (genes given as human orthologs)
Source: Harmonizome dataset MPO Gene-Phenotype Associations
Set type: phenotype
Association: gene-phenotype associations from phenotyping studies of knockout mice
Measurement: association by various assays depending on phenotype

Genes (17):
PTRH2 PBX1 CTNNBIP1 FRAS1 POU3F3 FOXD1 TCF21 CBS IGF2BP1 WNT11 BCL2 NF1 WNT9B GNAS RSPO2 PEX5 WNT4

Gene list: delayed kidney development
late onset of the induction and/or differentiation of the kidney (Mammalian Phenotype Ontology, MP_0000528)
Link: http://www.informatics.jax.org/searches/Phat.cgi?id=MP:0000528
